mitochondria
Homo sapiens, Harmonizome dataset GeneRIF Biological Term Annotations

A semiautonomous, self replicating organelle that occurs in varying numbers, shapes, and sizes in the cytoplasm of virtually all eukaryotic cells. It is notably the site of tissue respiration. (Gene Ontology, GO_0005739)

Set type: biological term
Association: gene-biological term associations from literature-supported statements describing functions of genes
Measurement: association by literature curation

Genes (507):
CKMT1B, WT1, CDKN1A, RSAD2, PITRM1, CD82, RIGI, PAK6, CYP1B1, BCL2, SLC25A25, GSK3B, DDHD1, AKT1, CNP, SHC1, NRF1, PARL, TIMM17B, F2R, INSR, PRDX4, PANK2, PON2, ADRA2A,
RRM2B, MTX2, RAN, FMR1, STAR, KCNK9, PRLR, CCN4, NADK2, MCU, TAFAZZIN, RAF1, SDHA, IBA57, ACLY, CIDEA, IRGM, APC, CYP2D6, ESR2, HK2, CHPF, TNFRSF1B, BDNF, ECHS1,
IKBKE, KCNH2, TNFSF12, SCO1, MFF, UCP2, VEGFA, RMDN3, PDE12, CUTA, TRPM7, SLC25A36, CST3, ORAI1, RICTOR, ATAD3A, RNH1, APAF1, FASLG, SRC, TOMM70, APEX1, CRLS1, ATP5ME, MSRB1,
KLRK1, CASP9, LIG3, OPA3, MAVS, SLC25A23, TMEM70, EGF, TLR3, MTERF1, C1QBP, DMPK, FGF2, PTGS2, MIEF2, CP, SSBP1, TOMM40, KLC3, PSEN1, GSTK1, TOMM7, PINK1, HSPE1, RANBP2,
TRAK2, CRYAB, CYP2E1, SLC25A19, COX5B, FECH, HSPD1, OSGIN1, MTCH1, IRF3, SPATA18, SREBF1, ATP5F1E, PPARA, CCS, SUPV3L1, UXT, MT-ATP6, TYMS, VDR, TMEM243, MAP2K4, TP53, STARD3, MRPS22,
TP63, PHB1, RNF19A, ING1, ELP3, SLC1A1, CRBN, EPAS1, ERBB2, CREB1, COL6A1, BCL2A1, MRPS16, HRK, MAPK1, POLRMT, HIF1A, STAT1, VAPB, FTO, FOXO3, OPA1, MTOR, NDUFAF1, TWNK,
FTMT, MT-ND1, MIEF1, SIRT3, APP, COA7, MLXIP, NPC2, ISCA2, PRF1, PDHX, FHIT, MAPK14, PSEN2, TLR4, VCP, RHOT2, TRAK1, NOAZFP, STIM1, CDKN2A, NDUFS1, STAT3, HK1, RAB4A,
POLB, CLPTM1L, PLSCR3, NTRK1, VDAC2, CLPX, SQSTM1, TFAM, ATM, MAP1LC3A, STC1, FDX1, NMNAT2, MTX1, BCL2L11, ISCU, ROMO1, GORASP1, ABCD1, LETM1, TRNT1, BBC3, NOS2, IGF1, CERS5,
SLC22A4, TXN2, HSP90AA1, MAPT, GDAP1, BNIP1, SRI, COX5A, CLPP, AGXT, PMAIP1, CROT, MAPK3, SNCA, DNM1L, AGK, RALA, ANKRD2, PRDX3, PHB2, PPID, BNIP3L, TP73, SLC25A4, NPC1,
DAO, TRAP1, PRKD1, MMP3, MUL1, CYP11A1, ARL4D, GLUD1, GLRX2, GRB10, NR3C1, SLC8B1, TERT, MICOS10, UBASH3B, SOD2, XRCC6, GFER, TK2, FADD, HADHB, TNFRSF10A, REXO2, NLRP3, ABCC1,
KRAS, BARD1, PIWIL1, SLC25A37, CPP, AKAP1, NMNAT3, NEWENTRY, DISC1, TRPC6, CALHM1, MAPK8, GTPBP10, NFS1, CASP3, LRPPRC, BIK, BCL2L10, HSPA1A, MT-TA, SLC25A11, NDUFA13, PNPT1, CALR, STARD4,
MFN1, TRPV6, SLC2A1, ATP5F1B, PON3, RPS3, BRCA1, ENDOG, DLD, MARCHF5, PRKCD, FUNDC1, MGST1, TTN, VPS53, OAS1, GNAI1, ECSIT, ABCB1, MUC1, OMA1, DLST, NDUFS4, ESR1, GNAS,
FASN, MT2A, CASP7, CIRBP, XIAP, TRPM2, PRKCB, PPOX, CAP1, CYCS, NFE2L2, CASP10, PDE2A, IDE, MMP1, RNF185, PTHLH, EHHADH, TMBIM6, SOD1, CADM1, FARS2, PRELID1, VDAC1, UCP3,
NFKB1, SIRT4, PLA2G2A, AIFM1, STARD7, BLOC1S1, HINT2, STEAP4, TNFSF14, F3, CDK11A, MSH5, PTH, DGAT2, CAT, FXN, ATP5MK, ELAC2, GTPBP3, TARDBP, KIF5C, ATP4B, SLC25A26, CISD1, YWHAE,
PARG, LEP, BAX, TNFSF10, IL2, CFL1, CAPN1, MOAP1, SCO2, APTX, S100A9, SH3GLB1, ARMS2, MRPL41, FEN1, GRK2, OGDH, HOXB4, BCL2L2, SPAST, CFB, HMOX1, DYNLT1, HSD17B10, SLC11A2,
NRG1, CASP8, VDAC3, S100A8, BCL2L1, CD40, SARM1, MLX, GNLY, CAST, TXN, NOX1, TOMM22, PET100, BHLHE40, GADD45A, SPHKAP, FADS1, IFT57, IGF2, NOS1, SEPTIN4, ABCA4, ULK1, MFN2,
ATF2, BID, RHOT1, SLC27A1, SLC25A42, GATA1, UCP1, GRAMD4, SLC25A24, ALDH7A1, ZFYVE26, PRKCE, CLU, BNIP3, CTSB, OAT, TRGV9, SLC29A3, F2RL1, HTRA2, EGFR, TNFRSF10B, OXR1, FAS, SLC25A33,
HMGA1, HAX1, LGALS3, TERF2, MT-CO2, PLAAT4, FPR1, LRRK2, IGF1R, REEP1, HTT, MYCBP, NR4A1, LONP1, MTG2, ISCA1, CACNA2D2, GLUD2, ACTB, MAP1S, DHRS2, ANXA2, PPARGC1A, SLC30A2, DES,
BAK1, RTN3, DAP3, NLRX1, TOP3A, TEFM, NOX4, PEX19, MIF, NAXD, MCL1, TNF, CHEK2, DAOA, INS, NOS3, CDKN1C, BECN1, NRP1, PTGDS, GNA12, NEU4, BAD, OGG1, HMGB1,
FIS1, DIABLO, KIF5B, SUMO1, ATF4, RBM3, MGARP, NFKBIA, SDHAF2, PPP1CA, MTRF1L, PRKN, AIFM3, HSPA5, NMNAT1, SAMM50, AKT2, H1-2, RECQL4, VPS35, RALBP1, MRS2, SF3B1, CFTR, SLC25A29,
CASP2, PLIN5, GIMAP5, BTG2, SLC8A1, SIRT1, GPX4
